microRNA set: hsa circ 0008305
Species: Homo sapiens
Database: miEAA, NPInter mature

microRNAs (2):
- hsa-miR-200b-5p
- hsa-miR-429
